GO term: microtubule lateral binding
Species: Homo sapiens
Database: Gene Ontology annotations
Description: Binding to the side of a microtubule.
Identifier: GO:0099609
Parent terms: is a microtubule binding
Aspect: molecular function
Evidence codes: IMP mutant phenotype

Genes annotated directly (1):
- MAPT (microtubule associated protein tau): enables, IMP PMID:15147841
